PD079389
Homo sapiens, Probes & Drugs

Targets (6):
- CHRNA10 (cholinergic receptor nicotinic alpha 10 subunit): biochemical pActivity 5.7
- CHRNA3 (cholinergic receptor nicotinic alpha 3 subunit): biochemical pActivity 5.47
- CHRNA7 (cholinergic receptor nicotinic alpha 7 subunit): biochemical pActivity 6.22; cellular pActivity 6.15
- CHRNA9 (cholinergic receptor nicotinic alpha 9 subunit): biochemical pActivity 5.7
- CHRNB2 (cholinergic receptor nicotinic beta 2 subunit): biochemical pActivity 7.39
- CHRNB4 (cholinergic receptor nicotinic beta 4 subunit): biochemical pActivity 5.47
